GO term: lymph vessel development
Species: Rattus norvegicus
Database: Gene Ontology annotations
Description: The process whose specific outcome is the progression of a lymph vessel over time, from its formation to the mature structure.
Identifier: GO:0001945
Parent terms: is a animal gross anatomical part developmental process; part of vasculature development
Child terms with annotated genes: lymph vessel morphogenesis (18); lymphatic endothelial cell differentiation (9)
Aspect: biological process
Evidence codes: IEA electronic annotation; ISO sequence orthology; ISS sequence or structural similarity

Genes annotated directly (4):
- Flt4 (Fms related receptor tyrosine kinase 4): acts upstream of or within, ISO | involved in, ISO
- Npr2 (natriuretic peptide receptor 2): involved in, ISO
- Nr2f2 (nuclear receptor subfamily 2, group F, member 2): involved in, IEA; ISO
- Syk (spleen associated tyrosine kinase): involved in, ISS; ISO

Genes annotated directly: acts upstream of or within, ISO (11):
- Ccbe1 (collagen and calcium binding EGF domains 1)
- Efnb2 (ephrin B2)
- Foxc1 (forkhead box C1)
- Foxc2 (forkhead box C2)
- Heg1 (heart development protein with EGF-like domains 1)
- Kdr (kinase insert domain receptor)
- Prox1 (prospero homeobox 1)
- Sox18 (SRY-box transcription factor 18)
- Svep1 (sushi, von Willebrand factor type A, EGF and pentraxin domain containing 1)
- Tbx1 (T-box transcription factor 1)
- Tmem204 (transmembrane protein 204)

Further genes annotated to more specific terms (13):
Bmpr2, Tie1, Pkd1, Vegfa, Ptpn14, Ppp3cb, Lgals8, Pdpn, Acvr2b, Nfatc1, Prox2, Clec14a, Acvrl1
